Organism: Homo sapiens
Source: GenCC gene-disease validity submissions

Genes (1):
- APC (APC regulator of Wnt signaling pathway): definitive (autosomal dominant, Ambry Genetics); moderate (autosomal dominant, Genomics England PanelApp); strong (autosomal dominant, Genomics England PanelApp); strong (autosomal dominant, Labcorp Genetics (formerly Invitae)) PMID:611731 PMID:1319115

Disease: familial adenomatous polyposis 1
Identifier: MONDO:0021056
